GOBP_MYOSIN_FILAMENT_ORGANIZATION
Mus musculus, MSigDB 2026.2.Mm, GO biological process

myosin filament organization

Exact source: GO:0031033

Members (7):
Actr3, Dapk3, Mybpc3, Myh11, Rap1gds1, Tcap, Ttn
